# Typical absence seizure

Organism: Homo sapiens
Source: Human Phenotype Ontology gene annotations

A typical absence seizure is a type of generalized non-motor (absence) seizure characterized by its sudden onset, interruption of ongoing activities, a blank stare, possibly a brief upward deviation of the eyes. Usually the patient will be unresponsive when spoken to. Duration is a few seconds to half a minute with very rapid recovery. Although not always available, an EEG would usually show 3 Hz generalized epileptiform discharges during the event.

Genes with this phenotype in their diseases (37):
- CACNA1H (calcium voltage-gated channel subunit alpha1 H): Childhood absence epilepsy (ORPHA:64280, very frequent)
- FZR1 (fizzy and cell division cycle 20 related 1): developmental and epileptic encephalopathy 109 (OMIM:620145, 1/3)
- GABRA1 (gamma-aminobutyric acid type A receptor subunit alpha1): Childhood absence epilepsy (ORPHA:64280, very frequent); developmental and epileptic encephalopathy, 19 (OMIM:615744, 2/4)
- GABRG2 (gamma-aminobutyric acid type A receptor subunit gamma2): Childhood absence epilepsy (ORPHA:64280, very frequent); developmental and epileptic encephalopathy, 74 (OMIM:618396, 2/8)
- DYRK1A (dual specificity tyrosine phosphorylation regulated kinase 1A): DYRK1A-related intellectual disability syndrome due to 21q22.13q22.2 microdeletion (ORPHA:268261, occasional)
- DOT1L (DOT1 like histone lysine methyltransferase): Nil-Deshwar neurodevelopmental syndrome (OMIM:621265, 1/1)
- IFT140 (intraflagellar transport 140): Cranioectodermal dysplasia 5 (OMIM:621180, 1/1)
- PUM1 (pumilio RNA binding family member 1): neurodevelopmental disorder with motor abnormalities, seizures, and facial dysmorphism (OMIM:620719, 3/5)
- NHLRC1 (NHL repeat containing E3 ubiquitin protein ligase 1): Lafora disease 2 (OMIM:620681, 6/22)
- SATB2 (SATB homeobox 2): SATB2-associated syndrome due to a pathogenic variant (ORPHA:576283, occasional)
- HNRNPK (heterogeneous nuclear ribonucleoprotein K): Neurodevelopmental disorder-craniofacial dysmorphism-cardiac defect-skeletal anomalies syndrome due to 9q21.3 microdeletion (ORPHA:352665, occasional); Neurodevelopmental disorder-craniofacial dysmorphism-cardiac defect-skeletal anomalies syndrome due to a point mutation (ORPHA:453504, occasional)
- KDM6B (lysine demethylase 6B): neurodevelopmental disorder with coarse facies and mild distal skeletal abnormalities (OMIM:618505, 1/9)
- FAM177A1 (family with sequence similarity 177 member A1): neurodevelopmental disorder with white matter abnormalities and gait disturbance (OMIM:621152, 1/3)
- ALMS1 (ALMS1 centrosome and basal body associated protein): Alström syndrome (ORPHA:64, very rare)
- ADNP (activity dependent neuroprotector homeobox): ADNP-related multiple congenital anomalies - intellectual disability - autism spectrum disorder (OMIM:615873, 1/10)
- ASAH1 (N-acylsphingosine amidohydrolase 1): Spinal muscular atrophy-progressive myoclonic epilepsy syndrome (ORPHA:2590, frequent)
- JRK (Jrk helix-turn-helix protein): Childhood absence epilepsy (ORPHA:64280, very frequent)
- FBXO28 (F-box protein 28): developmental and epileptic encephalopathy 100 (OMIM:619777, 1/1)
- ARID2 (AT-rich interaction domain 2): Coffin-Siris syndrome 6 (OMIM:617808, 1/1)
- GABRB3 (gamma-aminobutyric acid type A receptor subunit beta3): Childhood absence epilepsy (ORPHA:64280, very frequent)
- PRMT7 (protein arginine methyltransferase 7): short stature-brachydactyly-obesity-global developmental delay syndrome (OMIM:617157, 2/6)
- BCKDK (branched chain keto acid dehydrogenase kinase): branched-chain keto acid dehydrogenase kinase deficiency (OMIM:614923, 2/18)
- KLHL20 (kelch like family member 20): neurodevelopmental disorder with early-onset seizures, facial dysmorphism, and behavioral abnormalities (OMIM:621390, 1/1)
- WAC (WW domain containing adaptor with coiled-coil): Facial dysmorphism-developmental delay-behavioral abnormalities syndrome due to WAC point mutation (ORPHA:466950, occasional)
- PPP2R5C (protein phosphatase 2 regulatory subunit B'gamma): Houge-Janssens syndrome 4 (OMIM:621185, 2/3)
- EEF1A2 (eukaryotic translation elongation factor 1 alpha 2): developmental and epileptic encephalopathy, 33 (OMIM:616409, 1/1)
- LRRC7 (leucine rich repeat containing 7): autosomal dominant intellectual developmental disorder 77 (OMIM:621415, 2/2)
- GRIN1 (glutamate ionotropic receptor NMDA type subunit 1): Bilateral generalized polymicrogyria (ORPHA:208447, occasional)
- LAMB1 (laminin subunit beta 1): adult-onset leukoencephalopathy without lacunae (OMIM:621424, 1/1)
- ADGRG1 (adhesion G protein-coupled receptor G1): Bilateral frontoparietal polymicrogyria (ORPHA:101070, occasional)
- BAIAP2 (BAR/IMD domain containing adaptor protein 2): developmental and epileptic encephalopathy 120 (OMIM:621468, 3/3)
- GRIN2A (glutamate ionotropic receptor NMDA type subunit 2A): Developmental and epileptic encephalopathy with spike-wave activation in sleep (ORPHA:725, occasional)
- RNU5B-1 (RNA, U5B small nuclear 1): neurodevelopmental disorder with seizures and joint laxity (OMIM:621302, 2/2)
- CACNB4 (calcium voltage-gated channel auxiliary subunit beta 4): episodic ataxia type 5 (OMIM:613855, 2/9); epilepsy, idiopathic generalized, susceptibility to, 9 (OMIM:607682, 1/11)
- HNRNPC (heterogeneous nuclear ribonucleoprotein C): intellectual developmental disorder, autosomal dominant 74 (OMIM:620688, 1/13)
- PTPMT1 (protein tyrosine phosphatase mitochondrial 1): neurodevelopmental disorder with ataxia and brain abnormalities (OMIM:621199, 1/1)
- COL3A1 (collagen type III alpha 1 chain): polymicrogyria with or without vascular-type Ehlers-Danlos syndrome (OMIM:618343, 1/1)

Further genes annotated to more specific terms (4):
ALDH4A1 ALDH7A1 PLPBP DPM1

Identifier: HP:0011147
Synonyms: Typical absence; Typical absence seizures
Parent terms: is a Generalized non-motor (absence) seizure
Child terms with annotated genes: Early onset absence seizures (4)
